Transcription factor: FBXL19 (F-box and leucine rich repeat protein 19)
Species: Homo sapiens
Database: ChEA3 tissue library, breast
Content: genes co-expressed with the factor in samples of this tissue

Co-expressed genes (300):
WDR24, TBC1D10B, ZNF768, ZNF205, MAP3K11, RPUSD1, PGAP6, PFKL, INTS1, CAPN15, ZNF282, IRF2BP1, SNAPC4, SCAF1, PAK4, RAB40C, PWWP2B, SCRIB, ZNF316, CEP170B, CTBP1, ZNF865, TELO2, ZNF668, FAM234A,
PIGQ, SLC4A2, BRF1, RHOT2, RAI1, FBXW5, LZTS2, ZNF213, STK11, POLRMT, PPP1R16A, PPP1R37, TNRC18, DGKZ, ZC3H3, FBRSL1, RABL6, SAMD1, TCF3, TAF6L, AMDHD2, RABEP2, CAMSAP3, PCNX3, UBALD1,
FASTK, FKBP8, SPNS1, XRCC3, SPATA2L, MTA1, FAAP100, BTBD2, ZNF646, FZR1, HSF1, ABHD16B, SIX5, MAZ, SLC38A10, OGFR, NEURL4, ANAPC2, AGRN, RNF31, SLC52A2, EHMT2, PACS2, LRP3, ERF,
RAB11FIP3, AGAP3, PIAS4, SMARCA4, UNC45A, B4GALNT4, INPPL1, STRN4, RHBDF1, ARMC5, SSBP4, GPS1, REPIN1, LRRC45, DGKQ, MOGS, SF3A2, KLC2, NACC1, DCAF15, TBL3, ATP13A1, SLC2A4RG, TAF6, CNNM3,
RBBP8NL, OBSL1, POLD1, GAA, FIZ1, CLCN7, ZNF598, ZNF628, CSNK1G2, PLXNB2, MED25, CUL7, ARVCF, TMEM259, SLC25A10, ZC3H4, CHTF18, RUSF1, CAPN10, MGRN1, CENPB, E4F1, NPDC1, PRKCSH, NCKAP5L,
KCTD13, ZNF787, TNK2, HGS, CHPF, GPAA1, NELFB, ZNF837, CPSF1, PLEKHH3, RBM10, ZBTB7B, RNF40, SCAP, PHRF1, MEX3D, ZNF777, CRIP2, CEP131, GPSM1, PTOV1, FBRS, PKD1P1, C1orf159, CPTP,
CDC42BPG, NAA60, CTU2, TMEM250, CACFD1, ARFGAP1, MIB2, PACSIN3, GRAMD1A, MACROD1, ZNF512B, DHX34, TAF1C, CHMP1A, DVL1, PPAN-P2RY11, EDC4, LRFN4, FRMD8, PRR12, ABHD17A, PLEKHM2, TRAPPC14, VPS51, ZNF653,
SBNO2, ACAP3, PPP1R26, CIC, HAGHL, DHX37, SPPL2B, DUS1L, TRMT2A, MAP1S, PELP1, WIZ, MIIP, PPP4C, TEKTIP1, SLC33A2, GRK2, SLC75A1, CABIN1, SYMPK, STK25, RHPN1, AARS2, SGSM2, ZFTRAF1,
ZNF687, RAVER1, WBP1, HMG20B, PKD1P6, SPINDOC, NCOR2, PIK3R2, TSC2, ATP13A2, ROGDI, LRCH4, AKT1, ADGRL1, SIRT6, ZFPM1, MEN1, DDR1, PICK1, RP11-1212A22.1, ZBTB45, NUMA1, ADAT3, TBC1D9B, ADCK5,
CC2D1A, SHARPIN, RING1, PRSS22, PIP5K1C, ABCA2, CTXN1, TRABD, GLI4, DMPK, SUPT5H, CFAP410, ZFP41, SLX1A, ZNF467, TRMT61A, MPND, PKP3, VPS9D1, FBXO46, TMEM132A, TP53I13, ZNF444, GIPC1, HIP1R,
SMG5, PPP1R12C, RFNG, TSSC4, DNASE1L2, EML3, PKD1, GPR137, TAOK2, ATG4B, SEPTIN9, RP11-958N24.1, KMT2B, LMF1, PNKP, NOXA1, KRABD3, DPP7, SLC25A1, PTPA, LAMA5, MCRIP2, ZER1, FAM89B, NOC4L,
SSH3, CARM1, RTEL1-TNFRSF6B, GAK, SAMD10, NR2F6, PLPPR2, GLIS2, SH3GL1, MAPK8IP3, MMP17, JUP, INO80E, ZNF48, MAU2, RECQL4, MAFK, PTPN23, IDUA, BCAR1, WDR6, BOP1, PRR36, MROH1, ARHGEF10L
